AT3G13040 binding targets
Arabidopsis thaliana, Plant Cistrome DAP-seq (O'Malley et al. 2016)

Family: G2like
Product: myb-like HTH transcriptional regulator family protein
GEO sample: GSM1925313
Assay: DAP-seq on native, methylated leaf genomic DNA
Peaks: 196
Target rule: peak summit from 1,000 bp upstream to 200 bp downstream of the gene start

Genes with a peak near their start (66):
HTA6, DYT1, AT3G21295, AT3G52345, SUVH7, ARI16, AT2G01023, PKS4, AT2G44800, MAPKKK18, FBS1, AT5G19710, SR, AT1G58170, CYP77A6, CAB1, AT3G48205, BSU1, emb2191, AT2G37990, AT1G79150, AT5G55070, AT5G61590, GATA11, AT4G10360,
CYP714A2, AT2G33000, AT1G44130, AT1G07760, UXS4, AT3G55566, AT5G15790, AT3G41761, MIA40, AT3G02125, NDT1, GA2, AT2G04037, EXT10, AT4G33740, AT2G37100, INV-E, AT5G52050, AT5G55856, AT1G68920, AT4G36000, AT3G59270, PMT2, AT2G47660, AT4G08230,
AT5G08600, AT2G29060, AT5G02660, AT3G43574, AT1G77500, GSTF11, AT2G08986, CYP702A2, AT1G72700, AT1G19460, AT5G22520, AT3G15810, AT1G72880, AT5G44320, AT2G17670, AT1G74450
